GO term: multicellular organismal-level homeostasis
Species: Homo sapiens
Database: Gene Ontology annotations
Description: Any process involved in the maintenance of an internal steady state at the level of the multicellular organism.
Identifier: GO:0048871
Parent terms: is a multicellular organismal process; is a homeostatic process
Child terms with annotated genes: temperature homeostasis (47); tissue homeostasis (164); homeostasis of number of cells (170); anatomical structure homeostasis (164); energy homeostasis (63); multicellular organismal-level chemical homeostasis (66)
Aspect: biological process
Further genes annotated only to more specific terms: 466
Evidence codes: IEA electronic annotation

Genes annotated directly (2):
- PPARGC1A (PPARG coactivator 1 alpha): involved in, IEA
- POC1B (POC1 centriolar protein B): involved in, IEA
